# RTG3 (Rtg3p)

Organism: Saccharomyces cerevisiae
Source: TFLink, small-scale evidence

Targets (23):
- ACO1 (aconitate hydratase ACO1): array technology/partial DNA sequence identification by hybridization,chromatin immunoprecipitation array,northern blot,western blot [Yeastract]; PMID 10490611, 11179416, 17698960, 15343339, 20385592, 8422683 and 1 more
- ADY2 (Ady2p): western blot [Yeastract]; PMID 26992228, 24170807
- ARO9 (aromatic-amino-acid:2-oxoglutarate transaminase): Identification by mass spectrometry [Yeastract]; PMID 23388641, 24170807
- ATO2 (putative ammonium permease ATO2): western blot [Yeastract]; PMID 26992228, 24170807
- ATO3 (putative ammonium permease ATO3): tag visualisation by enzyme assay [Yeastract]; PMID 12966084, 24170807
- CIT1 (citrate (Si)-synthase CIT1): array technology/partial DNA sequence identification by hybridization,chromatin immunoprecipitation array,electrophoretic mobility shift assay,northern blot,tag visualisation by enzyme assay [Yeastract]; PMID 10490611, 11179416, 15343339, 20385592, 19720830, 24170807
- CIT2 (citrate (Si)-synthase CIT2): array technology/partial DNA sequence identification by hybridization,northern blot,quantitative reverse transcription pcr,reverse transcription pcr,tag visualisation by enzyme assay [Yeastract]; PMID 10490611, 9032238, 22303396, 20086012, 11179416, 22956768 and 5 more
- COQ5 (2-hexaprenyl-6-methoxy-1,4-benzoquinone methyltransferase): northern blot,tag visualisation by enzyme assay [Yeastract]; PMID 12393187, 24170807
- COX6 (cytochrome c oxidase subunit VI): chromatin immunoprecipitation array,northern blot [Yeastract]; PMID 19720830, 12399584, 24170807
- DAL80 (Dal80p): tag visualisation by fluorescence [Yeastract]; PMID 24170807, 19521502
- DIP5 (dicarboxylic amino acid permease): northern blot [Yeastract]; PMID 12966084, 24170807
- DLD3 (D-lactate dehydrogenase): chromatin immunoprecipitation array,northern blot,reverse transcription pcr [Yeastract]; PMID 10509019, 20086012, 22956768, 15343339, 16709784, 24170807 and 1 more
- FLO11 (Flo11p): Identification by mass spectrometry [Yeastract]; PMID 23388641, 24170807
- FUS1 (Fus1p): tag visualisation by enzyme assay [Yeastract]; PMID 24170807, 20333241
- IDH1 (isocitrate dehydrogenase (NAD(+)) IDH1): array technology/partial DNA sequence identification by hybridization,chromatin immunoprecipitation array,fluorescence-activated cell sorting,northern blot,tag visualisation by fluorescence [Yeastract]; PMID 10490611, 27864171, 15343339, 20385592, 8422683, 24170807
- IDH2 (isocitrate dehydrogenase (NAD(+)) IDH2): array technology/partial DNA sequence identification by hybridization,chromatin immunoprecipitation array,northern blot [Yeastract]; PMID 10490611, 11179416, 15343339, 8422683, 24170807
- INO1 (inositol-3-phosphate synthase INO1): tag visualisation by enzyme assay [Yeastract]; PMID 20935143, 24170807
- PDR5 (ATP-binding cassette multidrug transporter PDR5): tag visualisation by enzyme assay [Yeastract]; PMID 10980204, 24170807
- PYC1 (pyruvate carboxylase 1): northern blot [Yeastract]; PMID 22956768, 24170807
- SDH2 (succinate dehydrogenase iron-sulfur protein subunit SDH2): northern blot [Yeastract]; PMID 19720830, 24170807
- SWE1 (tyrosine protein kinase SWE1): reverse transcription pcr [Yeastract]; PMID 24170807, 20086012
- TRX1 (thioredoxin TRX1): fluorescence-activated cell sorting,tag visualisation by fluorescence [Yeastract]; PMID 27864171, 24170807
- TRX2 (thioredoxin TRX2): fluorescence-activated cell sorting,tag visualisation by fluorescence [Yeastract]; PMID 27864171, 24170807
